# Human betaherpesvirus 7 tegument protein UL35 (gene: U14)

Organism: Homo sapiens
Source: Enrichr library Virus-Host PPI P-HIPSTer 2020
Set type: human proteins that interact, or are predicted to interact, with a virus or viral protein
Resource: http://phipster.org/

Genes (9):
CDK2, YWHAB, YWHAH, GRB2, YWHAZ, SFN, YWHAG, YWHAE, YWHAQ
